# GOBP_GROWTH_PLATE_CARTILAGE_CHONDROCYTE_GROWTH

Organism: Mus musculus
Source: MSigDB 2026.2.Mm, GO biological process

growth plate cartilage chondrocyte growth

Members (6):
- Ctdspl2 (CTD small phosphatase like 2)
- Tgfbr2 (transforming growth factor, beta receptor II)
- Ext1 (exostosin glycosyltransferase 1)
- Cst5 (cystatin D)
- Sox9 (SRY (sex determining region Y)-box 9)
- Rarg (retinoic acid receptor, gamma)

Exact source: GO:0003430
